# mesenchyme (part 2 of 2)

Organism: Xenopus laevis
Source: Alliance of Genome Resources curated wild-type expression

Portion of embryonic tissue consisting of loosely organized, undifferentiated mesodermal or neural crest derived cells, that have specific properties (they are migratory, have no polarity). Mesenchyme cells are incorporated into a wide variety of structures including connective tissue, blood, bone and cartilage as development continues.

Genes expressed here, continued:
- jmjd6.L: (NF stage 28, RNA in situ) PMID:26157142; (NF stage 29 and 30, RNA in situ) PMID:26157142
- jun.L: (NF stage 25 to 32, RNA in situ) PMID:11044605
- kazald1.S: (NF stage 24 to 29/30, RNA in situ) PMID:16894599; (NF stage 26, RNA in situ) PMID:16894599; 2 more
- kctd15.L: (NF stage 25, RNA in situ) PMID:22811273
- kdelr2.L: (NF stage 28, RNA in situ) PMID:16531414
- kdr.L: (NF stage 28, RNA in situ) PMID:9729498; (NF stage 27 to 28, RNA in situ) PMID:9286596; 1 more
- klf11.L: (NF stage 40, RNA in situ) PMID:26198170
- lef1.L: (NF stage 33 and 34 to 35/36, RNA in situ) PMID:25156440
- lfng.L (LFNG O-fucosylpeptide 3-beta-N-acetylglucosaminyltransferase L homeolog): (NF stage 22 to 32, RNA in situ) PMID:19793883
- lgals9.L: (NF stage 24, RNA in situ) PMID:22826267
- lhx1.L: (NF stage 25 to 28, RNA in situ) PMID:12454931; (NF stage 26 to 28, RNA in situ) PMID:7914163; 31 more
- lmx1b.S: (NF stage 60, RNA in situ) PMID:11150239; (NF stage 52 to 53, RNA in situ) PMID:11150239; 5 more
- lrrn1l.L: (NF stage 51 to 53, RNA in situ) PMID:15254896
- mafb.S: (NF stage 28, RNA in situ) PMID:11231068
- map3k10.L: (NF stage 29 and 30, RNA in situ) PMID:12591241
- mapk6.L: (NF stage 25, RNA in situ) PMID:29674317; (NF stage 33 and 34, RNA in situ) PMID:29674317; 1 more
- marveld3.L: (NF stage 37 and 38, RNA in situ) PMID:27870636
- mcc.L: (NF stage 35 and 36, RNA in situ) PMID:25183869
- mcrs1.L: (NF stage 28, RNA in situ) PMID:21089078
- mecom.L: (NF stage 28, RNA in situ) PMID:15905132; (NF stage 19 to 24, RNA in situ) PMID:15905132; 5 more
- mef2c.L: (NF stage 33 and 34 to 66, RNA in situ) PMID:25446275
- mief1.S: (NF stage 23 to 25, RNA in situ) PMID:24155242
- mif.L: (NF stage 33 and 34, RNA in situ) PMID:15024012
- mlec.S: (NF stage 32, RNA in situ) PMID:18524852
- mmp11.L: (NF stage 54, RNA in situ) PMID:19409886
- mmp2.S: (NF stage 32 to 35/36, RNA in situ) PMID:15975939
- mmp9.S: (NF stage 52 to 56, RNA in situ) PMID:10767082; (NF stage 46, RNA in situ) PMID:10767082; 5 more
- mst1.S: (NF stage 35 and 36, RNA in situ) PMID:9025073
- msx1.L: (NF stage 53 to 55, RNA in situ) PMID:19322766; (NF stage 56, RNA in situ) PMID:16154125; 1 more
- msx1.S: (NF stage 37 and 38 to 66, RNA in situ) PMID:25446275
- msx2.L: (NF stage 54, RNA in situ) PMID:17442299; (NF stage 33 and 34 to 37/38, RNA in situ) PMID:25446275
- mt-cyb: (NF stage 29 and 30, RNA in situ) PMID:19347954
- myc.L: (NF stage 27 to 28, RNA in situ) PMID:18469221
- myc.S: (NF stage 53 to 56, RNA in situ) PMID:1692624
- mycn.S: (NF stage 31, RNA in situ) PMID:21205791
- myh9.L: (NF stage 28, RNA in situ) PMID:15977180
- myod1.S: (NF stage 51, RNA in situ) PMID:16245333
- myog.L: (NF stage 51 to 53, RNA in situ) PMID:16245333
- n4bp3.L: (NF stage 35 and 36, RNA in situ) PMID:28104388; (NF stage 23, RNA in situ) PMID:28104388; 1 more
- n4bp3.S: (NF stage 28, RNA in situ) PMID:24044555; (NF stage 23, RNA in situ) PMID:24044555; 1 more
- nat8.6.S (N-acetyltransferase 8 gene 6 S homeolog): (NF stage 16, RNA in situ) PMID:11397015
- nbl1.L: (NF stage 29 and 30 to 37/38, RNA in situ) PMID:11520677
- ndrg1.L: (NF stage 22 to 26, RNA in situ) PMID:12915320
- nedd4.L: (NF stage 32, RNA in situ) PMID:28104388; (NF stage 28, RNA in situ) PMID:28104388; 2 more
- nf2.L: (NF stage 40, RNA in situ) PMID:26344136
- nfkb2.L: (NF stage 22 to 44, RNA in situ) PMID:9461408
- ngfr.L: (NF stage 45 to 46, RNA in situ) PMID:11598917
- nkx2-3.S: (NF stage 27 to 29/30, RNA in situ) PMID:11076677; (NF stage 29 and 30 to 32, RNA in situ) PMID:11076677
- nkx3-1.L: (NF stage 37 and 38, RNA in situ) PMID:9013932
- nkx3-2.S: (NF stage 41 to 45, RNA in situ) PMID:25446275; (NF stage 35 and 36 to 37/38, RNA in situ) PMID:25446275
- nkx3-3.S (NK3 homeobox 2 S homeolog): (NF stage 35 and 36, RNA in situ) PMID:25446275; (NF stage 35 and 36 to 37/38, RNA in situ) PMID:25446275
- nog.L (noggin L homeolog): (NF stage 18, RNA in situ) PMID:1339313
- notch1.S: (NF stage 25 to 28, RNA in situ) PMID:12454931
- notum.L: (NF stage 35 and 36, RNA in situ) PMID:25771893
- nphs1.S: (NF stage 28, RNA in situ) PMID:16574097; (NF stage 32, RNA in situ) PMID:25398881; 1 more
- nr3c1.L: (NF stage 32, RNA in situ) PMID:8135817
- nsd2.L: (NF stage 41, RNA in situ) PMID:31031646
- nuak1.L: (NF stage 29 and 30, RNA in situ) PMID:16790480
- ogdh.S: (NF stage 10 to 44, RNA in situ) PMID:15465491
- osgep.L: (NF stage 29 and 30, RNA in situ) PMID:34619372
- osr2.S: (NF stage 18, RNA in situ) PMID:25446030
- pa2g4.L: (NF stage 28, RNA in situ) PMID:21089078
- pard6b.S: (NF stage 13 to 21, RNA in situ) PMID:10704862; (NF stage 17 to 18, RNA in situ) PMID:10704862
- pax2.L: (NF stage 32, RNA in situ) PMID:26335666; (NF stage 35 and 36, RNA in situ) PMID:26335666; 4 more
- pax7.L (paired box 7 L homeolog): (NF stage 13 to 35/36, RNA in situ) PMID:16687446
- pax8.L: (NF stage 28, RNA in situ) PMID:16872594; (NF stage 16, RNA in situ) PMID:18377887; 28 more
- pbx1.S: (NF stage 28, RNA in situ) PMID:11960001
- pcdh18.L (protocadherin 18 L homeolog): (NF stage 33 and 34, RNA in situ) PMID:20692252
- pdzrn3.L: (NF stage 25, RNA in situ) PMID:26934292; (NF stage 22, RNA in situ) PMID:26934292
- per1.L: (NF stage 37 and 38, RNA in situ) PMID:18716681
- pfkfb1.S: (NF stage 40, RNA in situ) PMID:23623824
- pfkfb2.L: (NF stage 26, RNA in situ) PMID:23623824; (NF stage 40, RNA in situ) PMID:23623824
- pfkfb3.S: (NF stage 40, RNA in situ) PMID:23623824
- pfkfb4.S (6-phosphofructo-2-kinase/fructose-2,6-biphosphatase 4 S homeolog): (NF stage 40, RNA in situ) PMID:23623824
- phb1.L: (NF stage 28, RNA in situ) PMID:21062864
- pitx3.L: (NF stage 28, RNA in situ) PMID:11287205; (NF stage 37 and 38, RNA in situ) PMID:11287205; 2 more
- pjvk.L: (NF stage 51 to 53, RNA in situ) PMID:15254896
- pkdcc.2.S: (NF stage 35 and 36, RNA in situ) PMID:26270962; (NF stage 10 to 35/36, RNA in situ) PMID:26270962
- plk2.S (polo-like kinase 2 S homeolog): (NF stage 26, RNA in situ) PMID:16278889
- plxna1.L: (NF stage 28, RNA in situ) PMID:20946874
- pmp22.L: (NF stage 29 and 30, RNA in situ) PMID:25616247; (NF stage 40, RNA in situ) PMID:25616247; 1 more
- pou3f3.L: (NF stage 25, RNA in situ) PMID:29877572
- pou3f3.S: (NF stage 35 and 36 to 37/38, RNA in situ) PMID:25446275
- pou3f4.L: (NF stage 23, RNA in situ) PMID:29877572; (NF stage 39, RNA in situ) PMID:29877572; 2 more
- ppan.L: (NF stage 28, RNA in situ) PMID:21558383
- pqbp1.L: (NF stage 32, RNA in situ) PMID:25209246
- prdm16.S (PR domain 16 S homeolog): (NF stage 24, RNA in situ) PMID:16574097
- prdx1.L: (NF stage 22, RNA in situ) PMID:28827763
- prdx1.S: (NF stage 23 to 24, RNA in situ) PMID:21920462
- prdx2.L: (NF stage 23 to 24, RNA in situ) PMID:21920462
- prdx3.S: (NF stage 27 to 28, RNA in situ) PMID:21920462; (NF stage 23 to 24, RNA in situ) PMID:21920462
- prickle1.S: (NF stage 35 and 36, RNA in situ) PMID:22028899; (NF stage 25, RNA in situ) PMID:22028899
- prickle3.L: (NF stage 26 to 27, RNA in situ) PMID:26079437
- prox1.L: (NF stage 26, RNA in situ) PMID:20116373
- prrx1.L: (NF stage 50, RNA in situ) PMID:17303106; (NF stage 45, RNA in situ) PMID:17303106; 4 more
- prrx1.S: (NF stage 35 and 36, RNA in situ) PMID:9563915; (NF stage 25, RNA in situ) PMID:9563915; 1 more
- prrx2.L: (NF stage 37 and 38, RNA in situ) PMID:25446275
- ptbp1.S: (NF stage 24, RNA in situ) PMID:23124965
- ptch1.S: (NF stage 53, RNA in situ) PMID:17961537
- ptch2.L: (NF stage 52 to 55, RNA in situ) PMID:11044611; (NF stage 53, RNA in situ) PMID:17961537
- ptp4a3.L: (NF stage 33 and 34, RNA in situ) PMID:24376839
- rai1.S: (NF stage 28, RNA in situ) PMID:24878353; (NF stage 41, RNA in situ) PMID:24878353
- ran.S: (NF stage 29 and 30, RNA in situ) PMID:25946333
- rara.L: (NF stage 12, RNA in situ) PMID:16979153
- rarg.L: (NF stage 29 and 30 to 31, RNA in situ) PMID:32918369; (NF stage 40, RNA in situ) PMID:32918369
- rb1.S: (NF stage 26 to 29/30, RNA in situ) PMID:17188261
- rbm17.L: (NF stage 51 to 53, RNA in situ) PMID:15254896
- rbm24.L: (NF stage 32, RNA in situ) PMID:10842088
- rbmx.S: (NF stage 25, RNA in situ) PMID:18521943
- rbpms2.L: (NF stage 26 to 27, RNA in situ) PMID:10096065; (NF stage 28, RNA in situ) PMID:10096065
- rcc2.L: (NF stage 27, RNA in situ) PMID:18094028
- rdh10.S: (NF stage 32, RNA in situ) PMID:19141675; (NF stage 24, RNA in situ) PMID:19141675
- reep4.S: (NF stage 29 and 30, RNA in situ) PMID:19123125
- rfng.L: (NF stage 26 to 33/34, RNA in situ) PMID:19793883
- rfx1.L: (NF stage 26, RNA in situ) PMID:22227339; (NF stage 24, RNA in situ) PMID:22227339
- rfx3.S: (NF stage 24, RNA in situ) PMID:22227339
- rfx4.S: (NF stage 24, RNA in situ) PMID:22227339
- rgn.L: (NF stage 32, RNA in situ) PMID:25398881
- rhob.S: (NF stage 33 and 34, RNA in situ) PMID:17049930
- rnmt.L: (NF stage 35 and 36, RNA in situ) PMID:27002806
- rpf2.S: (NF stage 51 to 53, RNA in situ) PMID:15254896
- rps3a.S: (NF stage 29 and 30, RNA in situ) PMID:10906471
- rspo2.L: (NF stage 29 and 30, RNA in situ) PMID:15469841
- runx1.L: (NF stage 43, RNA in situ) PMID:11030622
- sall4.L: (NF stage 55, RNA in situ) PMID:15844096; (NF stage 53 to 60, RNA in situ) PMID:15844096; 7 more
- scx.L: (NF stage 52 to 53, RNA in situ) PMID:16470627; (NF stage 53 to 60, RNA in situ) PMID:16470627; 1 more
- sdc2.L: (NF stage 28, RNA in situ) PMID:8951790
- sema4b.S (semaphorin 4B S homeolog): (NF stage 23 to 27, RNA in situ) PMID:18985750; (NF stage 25, RNA in situ) PMID:18985750
- shank2.L: (NF stage 25, RNA in situ) PMID:21445960
- shh.L: (NF stage 51, RNA in situ) PMID:26527308; (NF stage 55, RNA in situ) PMID:26527308; 4 more
- shisa2.L: (NF stage 33 and 34, RNA in situ) PMID:17065233
- shroom1.L: (NF stage 25, RNA in situ) PMID:19384856
- shroom2.L: (NF stage 21, RNA in situ) PMID:19384856; (NF stage 25, RNA in situ) PMID:19384856
- six1.L (SIX homeobox 1 L homeolog): (NF stage 35 and 36, RNA in situ) PMID:11231090; (NF stage 39, RNA in situ) PMID:10960794; 2 more
- six2.L: (NF stage 35 and 36, RNA in situ) PMID:11231090; (NF stage 39, RNA in situ) PMID:11231090
- six2.S: (NF stage 35 and 36, RNA in situ) PMID:11231090; (NF stage 28 to 29/30, RNA in situ) PMID:11231090; 1 more
- six3.S: (NF stage 39, RNA in situ) PMID:11231090
- six4.L: (NF stage 32, RNA in situ) PMID:11231090; (NF stage 39, RNA in situ) PMID:11231090; 1 more
- six6.S: (NF stage 39, RNA in situ) PMID:11231090; (NF stage 35 and 36, RNA in situ) PMID:11231090
- skida1.S: (NF stage 24 to 28, RNA in situ) PMID:16169285
- slc12a1.L (solute carrier family 12 member 1 L homeolog): (NF stage 22, RNA in situ) PMID:15614783; (NF stage 35 and 36 to 37/38, RNA in situ) PMID:18715948; 1 more
- slc20a1.L: (NF stage 28, RNA in situ) PMID:16531124; (NF stage 25, RNA in situ) PMID:16531124
- slc3a2.L: (NF stage 29 and 30 to 40, RNA in situ) PMID:15923149
- slc4a11.L: (NF stage 28 to 31, RNA in situ) PMID:15223337
- slc4a4.L: (NF stage 29 and 30 to 31, RNA in situ) PMID:15223337
- slc5a1.2.S: (NF stage 35 and 36 to 37/38, RNA in situ) PMID:18715948; (NF stage 28 to 29/30, RNA in situ) PMID:18715948
- slc5a11.L: (NF stage 29 and 30 to 33/34, RNA in situ) PMID:11902681
- slc5a9.L: (NF stage 28, RNA in situ) PMID:15223337
- slc6a14.2.L: (NF stage 28, RNA in situ) PMID:15223337
- slc6a19.S: (NF stage 28, RNA in situ) PMID:15223337
- slc7a8.L (solute carrier family 7 member 8 L homeolog): (NF stage 28, RNA in situ) PMID:15223337
- smo.L: (NF stage 29 and 30 to 32, RNA in situ) PMID:27320915
- smoc1.L: (NF stage 26, RNA in situ) PMID:27101391; (NF stage 20 to 25, RNA in situ) PMID:19414592; 1 more
- smurf1.L: (NF stage 26, RNA in situ) PMID:23475958
- snai2.L: (NF stage 39, RNA in situ) PMID:8305705
- snrnp27.S: (NF stage 28, RNA in situ) PMID:15977180
- socs3.L: (NF stage 24, RNA in situ) PMID:25403746
- sox10.L (SRY-box 10 L homeolog): (NF stage 39, RNA in situ) PMID:19890915
- sox11.L: (NF stage 41, RNA in situ) PMID:23874955; (NF stage 33 and 34, RNA in situ) PMID:23874955
- sox8.L: (NF stage 41, RNA in situ) PMID:19890915; (NF stage 45, RNA in situ) PMID:19890915
- sox9.L: (NF stage 35 and 36, RNA in situ) PMID:21309066
- sox9.S: (NF stage 41, RNA in situ) PMID:19890915; (NF stage 35 and 36, RNA in situ) PMID:25616247; 5 more
- spry1.L: (NF stage 50, RNA in situ) PMID:24823862; (NF stage 53, RNA in situ) PMID:24823862; 4 more
- spry2.S: (NF stage 54, RNA in situ) PMID:24823862; (NF stage 51, RNA in situ) PMID:24823862; 5 more
- spry4.L (sprouty RTK signaling antagonist 4 L homeolog): (NF stage 50 to 51, RNA in situ) PMID:24823862; (NF stage 51, RNA in situ) PMID:24823862; 5 more
- ssbp2.L: (NF stage 25, RNA in situ) PMID:37794075; (NF stage 23, RNA in situ) PMID:37794075
- ssr3.S: (NF stage 28, RNA in situ) PMID:15968585; (NF stage 25, RNA in situ) PMID:15968585
- strap.L: (NF stage 26, RNA in situ) PMID:29781215
- sulf1.L: (NF stage 23, RNA in situ) PMID:19059363; (NF stage 28, RNA in situ) PMID:19059363
- tacc3.L: (NF stage 35 and 36, RNA in situ) PMID:31031646
- tbx1.S: (NF stage 31 to 35/36, RNA in situ) PMID:15736267
- tbx2.L: (NF stage 28, RNA in situ) PMID:10704879; (NF stage 53, RNA in situ) PMID:19544583; 2 more
- tbx20.L: (NF stage 33 and 34, RNA in situ) PMID:16477648
- tbx3.L: (NF stage 52, RNA in situ) PMID:17075873; (NF stage 53, RNA in situ) PMID:17075873; 3 more
- tbx4.L: (NF stage 50 to 54, RNA in situ) PMID:10704879; (NF stage 54 to 56, RNA in situ) PMID:10704879
- tbx5.L: (NF stage 54, RNA in situ) PMID:10704879
- tbx5.S: (NF stage 54, RNA in situ) PMID:10704879
- tbx6.L: (NF stage 28, RNA in situ) PMID:22954963
- tbxt.S: (NF stage 14, RNA in situ) PMID:9533951; (NF stage 29 and 30, RNA in situ) PMID:9533951
- tcea3.S: (NF stage 18, RNA in situ) PMID:10900206; (NF stage 32, RNA in situ) PMID:10900206
- tcf15.L: (NF stage 18, RNA in situ) PMID:15376281
- tcf3.L: (NF stage 31, RNA in situ) PMID:9739131
- tcf7.S: (NF stage 28 to 35/36, RNA in situ) PMID:25156440; (NF stage 32, RNA in situ) PMID:12711535
- tead1.S (TEA domain family member 1 (SV40 transcriptional enhancer factor) S homeolog): (NF stage 37 and 38, RNA in situ) PMID:17939122
- tead2.S: (NF stage 37 and 38, RNA in situ) PMID:17939122
- tek.S: (NF stage 26, RNA in situ) PMID:23637333
- tfap2a.L (transcription factor AP-2 alpha L homeolog): (NF stage 14 to 25, RNA in situ) PMID:16414310; (NF stage 27, RNA in situ) PMID:26879760; 4 more
- tfap2a.S: (NF stage 14 to 25, RNA in situ) PMID:16414310
- tfap2c.S: (NF stage 14 to 25, RNA in situ) PMID:16414310
- thibz.S: (NF stage 62, RNA in situ) PMID:15738398
- tle4.S: (NF stage 32, RNA in situ) PMID:21089078; (NF stage 22, RNA in situ) PMID:10704855; 1 more
- tle5.S (TLE family member 5, transcriptional modulator homeolog): (NF stage 13 to 21, RNA in situ) PMID:10704855; (NF stage 22, RNA in situ) PMID:10704855
- tnfaip1.L: (NF stage 23 to 25, RNA in situ) PMID:24155242
- tp53bp2.L: (NF stage 26 to 32, RNA in situ) PMID:28634230
- tp63.L: (NF stage 35 and 36, RNA in situ) PMID:11287210; (NF stage 29 and 30 to 66, RNA in situ) PMID:11287210
- tshz1.S: (NF stage 23, RNA in situ) PMID:16916510
- twist1.S: (NF stage 35 and 36, RNA in situ) PMID:19004858; (NF stage 29 and 30, RNA in situ) PMID:11688555; 1 more
- twsg2.S: (NF stage 33 and 34, RNA in situ) PMID:15005575
- ube2d4.L: (NF stage 28, RNA in situ) PMID:18021256
- usf2.S: (NF stage 25, RNA in situ) PMID:18585979
- vangl2.L: (NF stage 35 and 36, RNA in situ) PMID:22028899
- vcan.L: (NF stage 22, RNA in situ) PMID:18956330; (NF stage 26, RNA in situ) PMID:18956330
- vdac1.S: (NF stage 10 to 44, RNA in situ) PMID:15465491
- vim.L: (NF stage 33 and 34, RNA in situ) PMID:19097195; (NF stage 40, RNA in situ) PMID:20431116; 1 more
- wbp11.S: (NF stage 29 and 30, RNA in situ) PMID:25209246
- wdr54.L: (NF stage 28, RNA in situ) PMID:15977180
- wnt11.S: (NF stage 33 and 34, RNA in situ) PMID:17240368; (NF stage 32, RNA in situ) PMID:17240368; 1 more
- wnt4.L (Wnt family member 4 L homeolog): (NF stage 25, RNA in situ) PMID:22028899; (NF stage 24, RNA in situ) PMID:12142017; 8 more
- wnt5a.S: (NF stage 41, RNA in situ) PMID:20682360; (NF stage 39, RNA in situ) PMID:20682360
- wnt5b.S: (NF stage 51 to 53, RNA in situ) PMID:15254896
- wnt6.S: (NF stage 23, RNA in situ) PMID:18224714
- wt1.L: (NF stage 23 to 29/30, RNA in situ) PMID:8917094
- wt1.S: (NF stage 27, RNA in situ) PMID:23342169; (NF stage 22 to 44, RNA in situ) PMID:8725280; 1 more
- xbp1.L: (NF stage 28, RNA in situ) PMID:25398881
- ywhae.S: (NF stage 40, RNA in situ) PMID:16607644
- ywhag.L: (NF stage 40, RNA in situ) PMID:16607644
- ywhaq.S: (NF stage 40, RNA in situ) PMID:16607644
- zbtb26.L: (NF stage 32 to 37/38, RNA in situ) PMID:34946811; (NF stage 42, RNA in situ) PMID:34946811; 4 more
- zeb2.S: (NF stage 29 and 30, RNA in situ) PMID:15893974; (NF stage 26 to 32, RNA in situ) PMID:28634230
- zfp36l1.L: (NF stage 28, RNA in situ) PMID:23342169; (NF stage 24, RNA in situ) PMID:23342169
- zfp36l2.S: (NF stage 28, RNA in situ) PMID:23342169; (NF stage 24, RNA in situ) PMID:23342169
- zfp36l2l.S: (NF stage 35 and 36, RNA in situ) PMID:21205791

Identifier: XAO:0003046
Parent terms: is a tissue
